Organism: Homo sapiens
Source: Enrichr library Jensen COMPARTMENTS
Set type: proteins located in a subcellular compartment
Resource: http://compartments.jensenlab.org/

Genes (276):
H2AC18, HBE1, KLF16, IL1B, UPRT, CCR5, FAH, BRD2, MYC, MLANA, HPSE, ADARB2, APOE, TRV-CAC1, FGR, AIP, SRSF1, AMD1, CLYBL, MLH1, GOLGA5, RAD54L, PLAC1, METAP2, LARGE1,
LIF, PUF60, POLH, CD8A, TFPI, FOXA3, EBNA1BP2, RAD51, FUS, LIN28A, CHML, AIM2, CDKN2A, BCR, TMEM63C, PHPT1, ALOX5AP, TIMELESS, CLC, KPNA2, NXPE4, PKD1P1, TLK1, HRAS, H2AC20,
HSA-MIR-19B-3P, SRM, PMS1, MNDA, CR2, FUT6, RPL41, SH2D1A, FDX1, PAICS, ATRX, RAG1, ZKSCAN4, IFNB1, HSA-MIR-548D-5P, POLR1B, CPE, CYB5R5, RPL21, WDR11, NANOG, DNMT3B, LRP4, DAXX, CYP7B1,
HSA-MIR-145-5P, FGFR1, CD2, KCNQ1OT1, RBPJ, BRCA1, ENDOV, PDX1, SIPA1L1, H3-3B, HTR5A, KPNA4, F8, AMY1B, NMT1, LGALS4, IRF2, DNMT3L, NBAS, LINC-PINT, RAG2, IGF1, ATP6V0A2, TBK1, IFNA1,
SOX2, GP6, ASZ1, KLF2, LMNB2, HOXA11, XRCC5, SRSF9, SERPINA1, EIF3B, PRKDC, MYCBP, CARM1, SAT2, HSA-MIR-146A-5P, SLC26A5, LVRN, SNRPN, SPIN1, PSMC1, CCDC39, OTX2, SSC5D, CYRIA, MARS1,
GLYAT, GP5, SNORA73B, ESRP2, ABL1, TIPIN, RSL1D1, USP12, FGF2, MPI, TOP1, H1-0, CHD7, DHX9, DNMT3A, UBC, LINS1, LGALS7, BYSL, GPR180, STAT1, CD38, TENM1, H2AX, CARTPT,
CFTR, CD34, VTN, H3-3A, ADH1B, LGALS7B, PVT1, KLF4, TCHHL1, SLC35D2, NCAM1, CHEK2, GDNF, ESRP1, IL2, DHPS, PFDN4, MECP2, GMNN, POLA1, PROC, UBE3A, DNMT1, NUP214, YY1,
ACTB, EP300, TCF3, SNRPA, F9, TOPBP1, AMY1C, GIPC1, MCM3, TLX1, FGFRL1, SELPLG, XRCC6, USP1, USP46, MYBPC1, HNRNPAB, PADI3, CCDC6, NOMO1, SERPIND1, TENM2, AMY1A, USP7, MYCNOS,
COA7, GALK1, DHFR, HMGXB4, HNF4A, HNRNPDL, MYCN, MYCL, LYZ, TSPO, POU5F1, LMLN, E2F2, PDLIM7, ODC1, ADH1A, SSNA1, GAPDH, ZNF3, RPS19BP1, CDK2, NOMO2, NXPE2, CDC6, MEF2B,
FUT7, POU2F2, HSA-LET-7F-5P, TP53, PIGB, PKNOX2, CD79A, SETMAR, PAK6, DBR1, GRN, WDR48, RALYL, NOMO3, PRB1, MUC13, PGK1, LINC00276, HNRNPU, IRF3, CD19, PRPS2, TLX3, PFDN6, UMPS,
DEK, FRMD6, PTF1A, BRD4, EXO5, TDP2, FRRS1L, CD4, HSA-MIR-548A-5P, H2BC21, DDX11, IFI16, ATM, FAR1, ATL3, TNFRSF8, CTCF, PBK, ESCO2, IGF2, HPR, TREM2, TRV-AAC1, MAPKAPK3, CYTH4,
PSEN2

Gene list: Dinoflagellate epicone
